positive regulation of transcription from RNA polymerase II promoter (GO:0045944)
Danio rerio, FishEnrichr library GO Biological Process 2018

Set type: genes annotated to a Gene Ontology biological process

Genes (51):
aamdc, adcyap1a, adcyap1b, bcl11bb, ccnc, ccnh, ccnk, cnbpa, dpf1, dpf2, dpf3, ebf1a, ebf1b, ebf2, foxh1, gata1a, gdnfa, isl1a, junba, junbb, kat8, LOC100334756, LOC100538333, mef2ca, meox2a,
meox2b, mical2b, mysm1, nfatc3a, nfatc3b, nr1d4a, nr1d4b, nr5a1b, pparg, prox2, rarga, rargb, rfx6, sox2, sox5, sox6, sub1a, sub1b, supt16h, supt20h, top2a, top2b, tp53, zbtb16b, zgc:174574,
znf1001
